Organism: Homo sapiens
Source: Enrichr library PFOCR Pathways 2023
Set type: genes read from a pathway figure of a published paper
Resource: https://pfocr.wikipathways.org/

Genes (11):
IRF7, NLRP3, TLR7, TNF, CASP1, MYD88, IL6R, TLR3, IRF3, STAT3, TLR8

Gene list: PMC7484393 F3
Study: PMC7484393
